Organism: Xenopus laevis
Source: Gene Ontology annotations
Aspect: molecular function
Evidence codes: IEA electronic annotation

Genes annotated directly (2):
- nr3c1.S: enables, IEA
- nr3c1.L: enables, IEA

GO term: nuclear glucocorticoid receptor activity
A nuclear receptor activity regulated by glucocorticoid binding and modulating the transcription of specific gene sets transcribed by RNA polymerase II.
Identifier: GO:0004883
Parent terms: is a nuclear steroid receptor activity
